Compound: rizatriptan
Species: Homo sapiens
Database: DrugCentral

Targets (8):
- HTR1F (5-hydroxytryptamine receptor 1F): agonist; pKi 6.8; gpcr
- HTR1B (5-hydroxytryptamine receptor 1B): agonist; mechanism of action; pKi 6.9; gpcr
- HTR2A (5-hydroxytryptamine receptor 2A): pIC50 5.1; gpcr
- HTR2C (5-hydroxytryptamine receptor 2C): pIC50 5.1; gpcr
- HTR1E (5-hydroxytryptamine receptor 1E): agonist; pKi 6.8; gpcr
- HTR1A (5-hydroxytryptamine receptor 1A): pKi 6.85; gpcr
- HTR1D (5-hydroxytryptamine receptor 1D): agonist; mechanism of action; pKi 7.9; gpcr
- CYP2D6 (cytochrome P450 family 2 subfamily D member 6 (gene/pseudogene)): pKi 4.854; enzyme
